Disease: skin squamous cell carcinoma
Species: Caenorhabditis elegans
Database: Alliance of Genome Resources disease annotations
Description: A skin carcinoma that has material basis in squamous cells.
Identifier: DOID:3151
Synonyms: cutaneous squamous cell carcinoma; epidermoid skin carcinoma; spinous cell carcinoma; squamous cell carcinoma of skin
Parent terms: is a squamous cell carcinoma; is a skin carcinoma
Child terms with annotated genes: keratoacanthoma (2)
Evidence codes: IEA electronic annotation

Associated genes (3):
- ddx-17 (RNA helicase): marker via orthology, IEA based on DDX5 (Hsa)
- src-1 (Tyrosine protein-kinase src-1): implicated via orthology, IEA based on Fyn (Mmu)
- src-2 (Tyrosine protein-kinase src-2): implicated via orthology, IEA based on Fyn (Mmu)

Further genes annotated to more specific terms (2):
sma-6, daf-1
